# benzoate 4-monooxygenase activity

Organism: Aspergillus nidulans FGSC A4
Source: Gene Ontology annotations
Aspect: molecular function
Evidence codes: IEA electronic annotation; ISO sequence orthology

Catalysis of the reaction: benzoate + H+ + NADPH + O2 = 4-hydroxybenzoate + H2O + NADP+.

Genes annotated directly (1):
- ANIA_10950 (cytochrome P450): enables, IEA; ISO PMID:11848676

Identifier: GO:0018664
Synonyms: 4-hydroxybenzoic hydroxylase activity
Parent terms: is a oxidoreductase activity, acting on paired donors, with incorporation or reduction of molecular oxygen, reduced flavin or flavoprotein as one donor, and incorporation of one atom of oxygen
